Organism: Mus musculus
Source: Mouse Genome Informatics, Mammalian Phenotype annotations of single-gene genotypes

Genes whose perturbation gives this phenotype (2):
- Pdx1 (pancreatic and duodenal homeobox 1): Pdx1<tm1.1Stof>/Pdx1<+> PMID:19487809
- Insm1 (insulinoma-associated 1): Insm1<tm1.1(GFP/cre)Mgn>/Insm1<tm1.1(GFP/cre)Mgn> PMID:25053427

Phenotype: abnormal pancreatic endocrine progenitor cell physiology
any functional anomaly of a multi-fate stem cell that is able to differentiate into the pancreas alpha, beta and delta endocrine cells
Identifier: MP:0011911
Synonyms: abnormal pancreatic islet progenitor cell physiology
Parent terms: is a abnormal endocrine pancreas physiology
Child terms with annotated genes: abnormal pancreatic endocrine progenitor cell proliferation (1)
